Disease: Joubert Syndrome 28
Species: Homo sapiens
Database: Rat Genome Database disease ontology annotations
Description: A Joubert syndrome that has material basis in homozygous or compound heterozygous mutation in the MKS1 gene on chromosome 17q23.
Identifier: DOID:0110997
Synonyms: JBTS28
Parent terms: is a Joubert syndrome; is a intellectual disability
Evidence codes: IAGP association of genotype and phenotype

Genes annotated directly (1):
- MKS1 (MKS transition zone complex subunit 1): IAGP from ClinVar; IAGP from OMIM; IAGP from ClinVar PMID:16415886; 8 more
